Eprosartan
Homo sapiens, DSigDB

Evidence: text mining of abstracts

Genes named with it (1):
- AGT (angiotensinogen): PMID 21785744, 21754064, 21416061, 23487168, 23176212
